Organism: Bos taurus
Source: Gene Ontology annotations
Aspect: biological process
Evidence codes: IBA biological aspect of ancestor; IEA electronic annotation

Genes annotated directly (1):
- TEN1 (TEN1 subunit of CST complex): involved in, IBA; IEA

Genes annotated directly: involved in, IEA (9):
- ACD (ACD shelterin complex subunit and telomerase recruitment factor)
- CTC1 (CST telomere replication complex component 1)
- DCP2 (decapping mRNA 2)
- EXOSC10 (exosome component 10)
- HNRNPA1 (heterogeneous nuclear ribonucleoprotein A1)
- NAT10 (N-acetyltransferase 10)
- PIF1 (PIF1 5'-to-3' DNA helicase)
- POT1 (protection of telomeres 1)
- TINF2 (TERF1 interacting nuclear factor 2)

GO term: negative regulation of telomere maintenance via telomerase
Any process that stops, prevents, or reduces the frequency, rate or extent of the addition of telomeric repeats by telomerase.
Identifier: GO:0032211
Synonyms: down regulation of telomere maintenance via telomerase activity; down-regulation of telomere maintenance via telomerase activity; downregulation of telomere maintenance via telomerase activity
Parent terms: is a regulation of telomere maintenance via telomerase; is a negative regulation of telomere maintenance via telomere lengthening; is a negative regulation of DNA biosynthetic process
Regulates: negatively regulates telomere maintenance via telomerase
